Relations of Homo sapiens NLRP6 in curated interaction databases, through Pathway Commons

NLRP6 interacts with ATG12 (BioGRID) [PMID 36223738]; ATG16L1 (BioGRID) [PMID 36223738]; ATG5 (BioGRID) [PMID 36223738]; BECN1 (BioGRID) [PMID 36223738]; CASP1 (BioGRID) [PMID 36223738]; ESR2 (BioGRID) [PMID 36223738]; MAP1LC3A (BioGRID) [PMID 36223738]; PHB2 (BioGRID) [PMID 36223738]; PYCARD (BioGRID) [PMID 36223738]; SQSTM1 (BioGRID) [PMID 36223738]; TAB2 (BioGRID) [PMID 28295271]; TAB3 (BioGRID) [PMID 28295271]; TRIM38 (BioGRID) [PMID 28295271]; ULK1 (BioGRID) [PMID 36223738].